positive regulation of hydrogen peroxide biosynthetic process (GO:0010729)
Rattus norvegicus, miEAA, GO Annotations indirect mature

microRNAs (4):
rno-miR-101b-3p, rno-miR-145-5p, rno-miR-25-3p, rno-miR-92b-3p
